Organism: Homo sapiens
Source: Gene Ontology annotations
Aspect: biological process
Evidence codes: IBA biological aspect of ancestor; IDA direct assay; IEA electronic annotation; IMP mutant phenotype; ISS sequence or structural similarity; TAS traceable author statement

Genes annotated directly (13):
- MECP2 (methyl-CpG binding protein 2): involved in, IDA (has input SIRT1) PMID:23960241
- MPHOSPH8 (M-phase phosphoprotein 8): involved in, IMP PMID:20871592
- WT1 (WT1 transcription factor): acts upstream of positive effect, IMP (has input MLH1; part of negative regulation of transcription by RNA polymerase II; has input SIM1; part of negative regulation of transcription by RNA polymerase II; has input TGFB2) PMID:23042785
- HELLS (helicase, lymphoid specific): involved in, ISS; IBA; IEA
- MYC (MYC proto-oncogene, bHLH transcription factor): acts upstream of positive effect, IMP (part of negative regulation of transcription by RNA polymerase II; has input CCND1) PMID:19786833
- USP7 (ubiquitin specific peptidase 7): involved in, IMP PMID:21745816
- DNMT3A (DNA methyltransferase 3 alpha): involved in, IDA PMID:12138111; IDA (part of negative regulation of transcription by RNA polymerase II; has input CCND1) PMID:19786833; IDA (has input MLH1; has input SIM1; has input TGFB2) PMID:23042785
- PRMT5 (protein arginine methyltransferase 5): involved in, IEA
- BRCA1 (BRCA1 DNA repair associated): acts upstream of positive effect, IMP PMID:20820192
- DNMT1 (DNA methyltransferase 1): involved in, IDA PMID:18754681; TAS PMID:20820192; IDA PMID:21745816; IMP PMID:24623306; 2 more
- ZNF445 (zinc finger protein 445): involved in, IMP PMID:30602440; IBA; IEA
- UHRF1 (ubiquitin like with PHD and ring finger domains 1): involved in, IMP PMID:17673620; IBA; IEA
- UHRF2 (ubiquitin like with PHD and ring finger domains 2): involved in, IBA

GO term: negative regulation of gene expression via chromosomal CpG island methylation
An epigenetic gene regulation mechanism that negatively regulates gene expression by methylation of cytosine residues in chromosomal CpG islands. CpG islands are genomic regions that contain a high frequency of the CG dinucleotide associated with the transcription start site of genes.
Identifier: GO:0044027
Synonyms: DNA hypermethylation of CpG island; epigenetic regulation of gene expression via CpG island hypermethylation; hypermethylation of CpG island; negative regulation of gene expression via chromosomal CpG dinucleotide methylation; negative regulation of gene expression via chromosomal DNA cytosine methylation; negative regulation of gene expression via CpG island hypermethylation
Parent terms: is a negative regulation of gene expression, epigenetic
